Organism: Xenopus tropicalis
Source: Gene Ontology annotations
Aspect: biological process
Evidence codes: IBA biological aspect of ancestor; IEA electronic annotation

Genes annotated directly (3):
- casp8ap2 (caspase 8 associated protein 2): acts upstream of or within, IEA | involved in, IBA
- dedd (death effector domain containing): involved in, IBA
- faslg (Fas ligand): acts upstream of or within, IEA | involved in, IBA

GO term: extrinsic apoptotic signaling pathway via death domain receptors
The series of molecular signals in which a signal is conveyed from the cell surface to trigger the apoptotic death of a cell. The pathway starts with a ligand binding to a death domain receptor on the cell surface, and ends when the execution phase of apoptosis is triggered.
Identifier: GO:0008625
Synonyms: induction of apoptosis via death receptors
Parent terms: is a extrinsic apoptotic signaling pathway
